Organism: Homo sapiens
Source: Harmonizome dataset InterPro Predicted Protein Domain Annotations
Set type: protein domain
Association: protein-protein domain associations by sequence similarity to domain signatures
Measurement: association by computational motif search

Genes (16):
NTN4 LAMA5 LAMB3 LAMC1 LAMB2 LAMB4 LAMA2 NTNG2 NTN1 NTNG1 LAMA3 LAMA1 USH2A NTN3 LAMC3 LAMB1

Gene set: Laminin, N-terminal
Link: https://www.ebi.ac.uk/interpro/entry/IPR008211
